Organism: Gallus gallus
Source: Gene Ontology annotations
Aspect: biological process
Evidence codes: IEA electronic annotation

Genes annotated directly: involved in, IEA (17):
ANKRD1, CRKL, HYAL2, MAP3K7, MEF2C, NFKBIZ, NR3C1, PDCD5, PDE3A, SFRP1, SOX5, SOX6, SOX9, TGFBR1, WNT2, WWOX, ZFP36L2

Further genes annotated to more specific terms (42):
ACVRL1 ADAM9 APPL2 ATVR1 BMPR1A CCN3 CDH5 CLDN5 COL1A2 DAB2 DUSP22 FERMT2 FOS FSHB GCNT2 GDF11 ITGB5 JUN LOC121108244 LOC769000 MSTN NLK PTPRK PXN RGCC
SIRT1 SMAD2 SMAD3 SMAD4 SMAD5 SMAD9 SRC STAT3 TGFB1 TGFB2 TGFB3 TGFBR2 WFIKKN1 WFIKKN2 ZFYVE9 ZMIZ1 ZYX

GO term: cellular response to transforming growth factor beta stimulus
Any process that results in a change in state or activity of a cell (in terms of movement, secretion, enzyme production, gene expression, etc.) as a result of a transforming growth factor beta stimulus.
Identifier: GO:0071560
Synonyms: cellular response to TGF-beta stimulus; cellular response to TGFbeta stimulus
Parent terms: is a cellular response to growth factor stimulus; is a response to transforming growth factor beta
Child terms with annotated genes: transforming growth factor beta receptor signaling pathway (42)
